Gene set: Lipomatosis, Multiple Symmetrical
Species: Homo sapiens
Database: Enrichr library DisGeNET
Set type: genes associated with a disease
Resource: https://www.disgenet.org

Genes (9):
- MIR483 (microRNA 483)
- ADRB3 (adrenoceptor beta 3)
- MAPK3 (mitogen-activated protein kinase 3)
- MIR125A (microRNA 125a)
- ISYNA1 (inositol-3-phosphate synthase 1)
- MT-TK (mitochondrially encoded tRNA lysine)
- NOS2 (nitric oxide synthase 2)
- UCP1 (uncoupling protein 1)
- MFN2 (mitofusin 2)
